Organism: Homo sapiens
Source: Enrichr library BioPlex 2017
Set type: proteins that physically interact with the named protein or belong to its complex
Resource: http://bioplex.hms.harvard.edu/

Genes (14):
CNBP, GPATCH4, IGHMBP2, MACROH2A2, MECP2, NIFK, NOL12, NSA2, PLEKHO1, RBM4, RPL15, RPL18, RPL30, THAP7

Gene list: NLE1
